# GO0010507 negative regulation of autophagy

Organism: Mus musculus
Source: miEAA, miRWalk GO mature

microRNAs (7):
- mmu-miR-136-5p
- mmu-miR-1a-3p
- mmu-miR-223-3p
- mmu-miR-15a-5p
- mmu-let-7b-5p
- mmu-miR-30e-5p
- mmu-mir-100
